# intraciliary transport particle B

Organism: Sus scrofa
Source: Gene Ontology annotations
Aspect: cellular component
Evidence codes: IBA biological aspect of ancestor; IEA electronic annotation

The larger subcomplex of the intraciliary transport particle; characterized complexes have molecular weights around 550 kDa.

Genes annotated directly (7):
- IFT20 (intraflagellar transport 20): part of, IEA
- IFT22 (intraflagellar transport 22): part of, IEA
- IFT25 (intraflagellar transport 25): part of, IEA; IBA
- IFT74 (intraflagellar transport 74): part of, IEA; IBA
- IFT80 (intraflagellar transport 80): part of, IBA
- IFT81 (intraflagellar transport 81): part of, IEA; IBA
- UBXN10 (UBX domain protein 10): colocalizes with, IEA

Genes annotated directly: part of, IBA; IEA (8):
IFT57, IFT38, IFT54, IFT52, IFT27, IFT172, IFT46, IFT56

Shown not to apply (1):
- TRIM59 (tripartite motif containing 59): part of, IBA

Identifier: GO:0030992
Synonyms: intraflagellar transport complex B; intraflagellar transport particle B
Parent terms: is a protein-containing complex; part of intraciliary transport particle
